# purvalanol A

Organism: Homo sapiens
Source: DSigDB
Evidence: ChEMBL activity

Targets (6):
- CYP1A2 (cytochrome P450 family 1 subfamily A member 2): AC50 316.23 nM
- CYP2C9 (cytochrome P450 family 2 subfamily C member 9): Potency 7943.3 nM
- CYP3A4 (cytochrome P450 family 3 subfamily A member 4): AC50 12589.2 nM; Potency 12589.3 nM
- HIF1A (hypoxia inducible factor 1 subunit alpha): Potency 10000.0 nM
- HSD17B10 (hydroxysteroid 17-beta dehydrogenase 10): Potency 31622.8 nM
- STAT6 (signal transducer and activator of transcription 6): Potency 5011.9 nM
